Organism: Caenorhabditis elegans
Source: WormEnrichr library Coexpression Predicted GO Biological Process 2018
Set type: genes predicted for the term from their co-expression with genes already linked to it

Genes (175):
adt-2 erm-1 R07E3.1 tom-1 mlc-1 vha-20 copa-1 tpa-1 pgm-1 K02F3.2 vha-5 gas-1 C14H10.3 pept-3 ctsa-3.1 klf-1 bli-3 ppm-2 vha-6 Y70G10A.3 act-5 mca-3 C04E12.4 C31H5.6 dpyd-1
mbl-1 sulp-7 vab-19 smp-2 mrp-1 pgp-12 cpz-2 catp-7 lin-14 vha-16 eat-6 slo-2 csq-1 tbc-14 F21D12.3 pat-12 cpna-1 pod-2 epg-3 ZC434.9 pept-1 apy-1 gcy-28 mgl-2 pcp-3
tub-2 C18B2.5 egl-8 saeg-1 myo-1 gcy-12 ctsa-2 gpd-2 rhr-1 snf-3 acl-7 Y32F6B.1 haf-9 wars-1 hxk-2 elo-3 eef-2 egl-10 prdh-1 gcp-2.1 pgp-11 pat-2 B0303.11 lev-11 vha-12
K12H4.7 Y16B4A.2 camt-1 kin-1 sma-5 fshr-1 tmem-135 rig-6 pgp-3 nkb-3 kin-2 gap-1 tat-2 pde-6 haf-4 Y32F6A.4 bas-1 AC3.5 nep-2 aagr-2 mca-2 spl-3 acy-3 nkb-1 acox-1.4
nhx-8 Y47G6A.5 fut-8 F56F10.1 kcc-1 egl-19 unc-116 gtl-1 mans-2 pmt-2 deb-1 alp-1 hda-4 trak-1 T16G12.1 cept-1 pcp-2 spl-1 nuo-5 gon-1 uso-1 nhl-1 itr-1 gly-5 vha-4
aagr-1 tax-6 unc-52 sptl-1 tpi-1 eps-8 pde-4 inx-16 ncr-1 ace-2 unc-82 ech-5 sma-10 srdh-1 unc-13 endu-2 unc-22 abt-4 gon-2 gba-1 gta-1 T04B8.5 bar-1 plc-1 kcc-2
got-1.2 ceh-18 him-4 dhcr-24 tdo-2 hif-1 asp-5 bcat-1 unc-68 emb-9 rack-1 hpd-1 eelo-2 asp-2 mup-2 pmt-1 pcp-1 strt-10 eef-1A.2 nhx-2 dlk-1 C37C3.2 let-805 copg-1 fbl-1

Gene list: vacuolar acidification (GO:0007035)
